Organism: Mus musculus
Source: Rat Genome Database disease ontology annotations
Evidence codes: IAGP association of genotype and phenotype; ISO sequence orthology

Genes annotated directly (1):
- Bloc1s3 (biogenesis of lysosomal organelles complex-1, subunit 3): IAGP from MouseDO; ISO from OMIM; ISO from ClinVar PMID:24033266

Disease: Hermansky-Pudlak syndrome 8
A Hermansky-Pudlak syndrome that has material basis in homozygous mutation in the BLOC1S3 gene on chromosome 19q13.
Identifier: DOID:0060546
Synonyms: BLOC1S3-related condition; HPS8
Parent terms: is a Hermansky-Pudlak syndrome
